PRDM13 (PR/SET domain 13)
Homo sapiens, ChEA3 tissue library, prostate

Content: genes co-expressed with the factor in samples of this tissue

Co-expressed genes (300):
HPCAL1, RP11-5P18.10, TRNP1, LY6K, RHOF, TPGS2, MLNR, KRT8P18, ACTG1P11, ACTG1P2, B4GALNT1, ACTB, LHX1, PLAAT1, SHISA7, RP4-765C7.2, CTBP2P4, NKX2-4, KIRREL2, G6PD, BARHL2, RFLNB, TRIP13, IGFBPL1, AXL,
FAM167A, LRRC20, PLEKHG4, RP1-186E20.1, FLII, UCHL1, NKX2-8, RP11-152F13.10, SLC39A1, HMGA1, MYEOV, FGFR4, PHF19, MARCHF4, PDLIM2, EFHD2, XXBAC-B444P24.10, CHRNB1, DHX37, WDR62, DCAF15, EIF5A, SLC4A2, ENTREP3, GKN1,
PKM, MGAT5B, ASPNAT, RTN4R, CTBP2P6, GAPDHP64, CAVIN1, PPP1R14BP2, CARM1, NRM, WDR18, CTDNEP1, PROSER2, TUBB6, GKN2, FOXD1, CDRT15P14, MED15, ACTG1, SMOX, CTC-505O3.1, MCM5, TMEFF1, ATP10A, BTG4,
RUSC2, KRT8P32, CALB2, ADD2, NKX2-1, LMNB2, CTC-360G5.8, ANKRD2, AMFR, LRRC61, PVR, OSGIN1, C19orf33, MTCL1, DPP9, SEMA4B, RAB34, AMOTL2, AURKB, PFN1, FMNL1, ZNF574, ZNF280A, TOR4A, ALDOA,
POLRMT, WDR1, AKR1E2, AC007325.2, NAGS, ACTG1P15, PNMA2, NCLN, COCH, RUMY3, SBK3, KRT18P48, LRFN4, PIP5K1A, TEX36, HORMAD2, PITX3, DMRT3, RAVER1, NOC4L, MT1E, ARHGAP45, SH3KBP1, PNLIPRP2, KRT8P1,
CTB-102L5.4, NOL6, GIPC1, NCEH1, KRT8P10, ANKRD33B, SHKBP1, RP11-142L4.3, PPM1G, KRT18P51, PPAN-P2RY11, EIF6, PDE4A, RPSAP71, UPP1, CIZ1, FBXO17, RRP1B, NUP188, LLGL1, AGPAT2, MFSD12, ARPC1B, CH507-236L23.2, CH507-338C24.2,
TSPAN4, HMGA1P3, CFL2, SHC1, FAM24B, AIFM2, TOX2, CDKN2A, MYO1C, POLE2, PLPPR3, HDGF, PRTFDC1, ESPL1, INF2, FOXE1, GRAMD1B, UBASH3B, ABHD15, SLC75A1, ACTBP1, MELTF, FANCG, HOXB9, SMYD5,
RBM42, KCNK15, ADORA1, ADCY3, PCDHA6, MMP17, RP11-187C18.4, MSLNL, C8orf58, FANCA, MYBL1, ACTN4, DMAC2, EIF3C, SIRPAP1, TMEM151A, RNF212, LRRC3, TMUB1, MGLL, RP11-686D22.3, RPS6KA4, SYDE1, PLIN3, RP11-566K11.2,
SRXN1, KRT8P17, VAT1, RP11-54F2.1, TCF3, FJX1, RP11-40F6.1, DUS3L, RPS10P20, MAFG, CERS2, QNG1, GLDC, HGS, CDCA4, KRT8P36, PKMP5, NOB1, CH507-216K13.1, TYMS, C11orf68, THAP11, KRT18P20, MYO3A, RP11-697E2.7,
UHRF1, KRTAP2-2, BYSL, TOMM40, PKMYT1, RP11-520P18.1, PCDHB6, FZD2, DBNDD2, UBQLN4, PDE4DIPP1, KRT8P7, SLC25A21, RGS19, BCL9L, TAP2, SF3B4, VARS1, PPP1R26, CH17-8C20.5, NIBAN2, TPM3, TACC3, HNRNPUL1, RPL12P37,
PALM2AKAP2, MRM1, RARRES2P11, DLX4, NELFB, RADIL, RPSAP4, KRT18P13, KCNG2, STOML2, SH2D5, CPNE2, GSK3A, RP5-1106E3.1, RP11-535M15.2, KRTAP2-3, FHOD1, PTBP1, RNF26, DNAAF5, REXO1, CENPO, PFKP, KRT8P21, ELAC2,
CD70, AC009237.17, AC009238.7, SSRP1, KIF18B, RP11-887P2.3, TRAF7, ZDHHC12, FAM50B, MST1R, CRIM1, SARS2, KLF16, PYGL, GAPDH, KIFC3, AL135787.1, NAGPA, AATF, SLC27A4, TUBA1C, C1QL1, TAF6, KIF23, VAC14
